GO term: purine nucleotide metabolic process
Species: Nakaseomyces glabratus CBS 138
Database: Gene Ontology annotations
Description: The chemical reactions and pathways involving a purine nucleotide, a compound consisting of nucleoside (a purine base linked to a deoxyribose or ribose sugar) esterified with a phosphate group at either the 3' or 5'-hydroxyl group of the sugar.
Identifier: GO:0006163
Synonyms: purine nucleotide metabolism
Parent terms: is a nucleotide metabolic process; is a purine-containing compound metabolic process
Child terms with annotated genes: purine nucleotide biosynthetic process (21); purine nucleotide catabolic process (11); NADP+ metabolic process (6); purine ribonucleotide metabolic process (32); NAD+ metabolic process (5); cyclic purine nucleotide metabolic process (2)
Aspect: biological process
Evidence codes: IEA electronic annotation

Genes annotated directly (1):
- CAGL0K06281g: acts upstream of or within, IEA

Further genes annotated to more specific terms (43):
CAGL0K01705g, ATP2, CAGL0I01386g, VMA2, CAGL0I04444g, CAGL0M00484g, FBA1, CAGL0H07887g, CAGL0K10780g, CAGL0H02893g, CAGL0M10956g, CAGL0L04422g, ATP6, ADE2, SOL2, PGI1, CAGL0M13277g, RKI1, APT1, TPI1, CAGL0H07667g, CAGL0K04499g, CAGL0E05610g, ATP9, GND1,
CAGL0L01265g, CAGL0B02794g, VMA1, CAGL0K11297g, CAGL0A03366g, ATP16, CAGL0I05698g, SOL3, CAGL0G07425g, GLK1, CAGL0B00638g, CAGL0D03168g, CAGL0G02893g, ATP1, ATP8, CAGL0L02805g, CAGL0K04235g, CAGL0K05027g
